DGKA
Homo sapiens, Harmonizome dataset Pathway Commons Protein-Protein Interactions

diacylglycerol kinase, alpha 80kDa. The protein encoded by this gene belongs to the eukaryotic diacylglycerol kinase family. It acts as a modulator that competes with protein kinase C for the second messenger diacylglycerol in intracellular signaling pathways. It also plays an important role in the resynthesis of phosphatidylinositols and phosphorylating diacylglycerol to phosphatidic acid. Alternative splicing occurs at this locus and four transcript variants encoding the same protein have been identified. [provided by RefSeq, Jul 2008] (NCBI Entrez Gene Database, 1606)

Link: http://www.ncbi.nlm.nih.gov/gene/1606
Set type: interacting protein
Association: protein-protein associations from low-throughput or high-throughput protein-protein interaction data
Measurement: association by data aggregation

Genes (48):
BUB3 C1orf116 CAD CCT6A CPSF7 CSNK1D DCAF7 DHX8 DNAJA2 DOCK9 EPB41L5 ERBIN HSPA1B IL2 IL21 ITGB4 KLF5 LCK LEMD3 MFN2 MTCH1 OPA1 ORC5 PCID2 PSPC1
RIN1 SACK1G SIK3 SIRT1 SKI SKIL SLC25A3 SLC25A5 SLC25A6 SMAD2 SMAD3 SMAD4 SMURF2 SNW1 SQOR SRC SREK1 U2AF2 UBC WRNIP1 WWP2 YY1 ZFYVE9
